Organism: Homo sapiens
Source: miEAA, miRWalk GO mature

microRNAs (11):
hsa-miR-1-3p hsa-miR-324-5p hsa-miR-26b-5p hsa-miR-193b-3p hsa-miR-296-3p hsa-miR-24-3p hsa-miR-521 hsa-let-7b-5p hsa-miR-192-5p hsa-let-7e-5p hsa-miR-34a-5p

microRNA set: GO0000109 nucleotide excision repair complex
